DNA topoisomerase activity
Candidozyma auris, Gene Ontology annotations

Catalysis of the transient cleavage and passage of individual DNA strands or double helices through one another, resulting a topological transformation in double-stranded DNA.

Identifier: GO:0003916
Parent terms: is a nucleic acid conformation isomerase activity; is a catalytic activity, acting on DNA
Child terms with annotated genes: DNA topoisomerase type I (single strand cut, ATP-independent) activity (2); DNA topoisomerase type II (double strand cut, ATP-hydrolyzing) activity (3)
Aspect: molecular function
Evidence codes: IEA electronic annotation

Genes annotated directly (1):
- CJI97_003833: enables, IEA

Further genes annotated to more specific terms (3):
- B9J08_000499
- CJI97_002066
- CJI97_003496
